# contagious pustular dermatitis

Organism: Homo sapiens
Source: Harmonizome dataset DISEASES Text-mining Gene-Disease Association Evidence Scores
Set type: disease
Association: gene-disease associations from automated text-mining of biomedical literature
Measurement: association by text-mining

A viral infectious disease that results_in infection located_in skin, has_material_basis_in Orf virus, which is transmitted_by contact with infected or recently vaccinated animals, or transmitted_by fomites carrying the virus. The infection has_symptom lesions on the finger, hand, arm, face, and penis. (Human Disease Ontology, DOID_8771)

Genes (22):
- ELAVL2 (ELAV like RNA binding protein 2)
- CD2BP2 (CD2 cytoplasmic tail binding protein 2)
- PROS2P (protein S (beta) pseudogene)
- DUT (deoxyuridine triphosphatase)
- PDGFC (platelet derived growth factor C)
- FOXM1 (forkhead box M1)
- USF2 (upstream transcription factor 2, c-fos interacting)
- FES (FES proto-oncogene, tyrosine kinase)
- PPP4C (protein phosphatase 4 catalytic subunit)
- SIRPA (signal regulatory protein alpha)
- VIL1 (villin 1)
- TOP3A (DNA topoisomerase III alpha)
- ANK1 (ankyrin 1)
- PI3 (peptidase inhibitor 3)
- PIDD1 (p53-induced death domain protein 1)
- ERVW-1 (endogenous retrovirus group W member 1, envelope)
- NKX2-1 (NK2 homeobox 1)
- IL2 (interleukin 2)
- TYMS (thymidylate synthetase)
- IGFBP3 (insulin like growth factor binding protein 3)
- PRODH (proline dehydrogenase 1)
- IL10 (interleukin 10)
